SOX17 (SRY-box transcription factor 17)
Homo sapiens, ChEA3 tissue library, ovary

Content: genes co-expressed with the factor in samples of this tissue

Co-expressed genes (300):
ZNF503, SPON1, CXXC5, LRIG1, EYA2, LBH, SPINT1, RP11-53M11.5, ZFP36L2, SCNN1A, LMO4, FZD3, PLCG2, CD81, JUP, SPINT2, HID1, ASS1, EPCAM, CBLC, KLHL14, ESRP1, LYPD1, EPS8L1, PCMTD2,
LPAR3, NUAK2, WFDC2, AQP5, PLEKHG1, DDR1, ANKRD65, RAI2, UBE2H, PELI2, ZBTB10, ZNF664, KIAA1217, IGFBP2, PTGS1, COL9A2, NR2F6, MSLN, CDC42EP4, MEX3A, PBXIP1, CP, BMP7, STON2, RP11-14I2.2,
KLHL24, ITPKB, IRF2BP2, ST14, REST, HS6ST1, CRIP2, AMOT, FOXJ1, FARP1, WASL, TC2N, NHSL3, H3-3A, PRKCI, OVOL2, STON1, RP11-793H4.1, ERBB4, RHEX, MYO5C, PLXNB1, NYNRIN, HOXD1, KCTD1,
RPL37, RP3-431P23.2, SHROOM3, XPR1, DOK7, MBOAT1, ARHGEF17, CLDN3, RBM38, SERP1, HIP1, HOMER2, LAMA5, GALNT3, ESR1, NPR1, PAX8, VWA1, EMX2, EMID1, CMTM6, FAM107A, KCTD12, KIAA0040, CAPS,
ANXA11, TGIF2, SORT1, MAL2, IRF2BPL, KLK10, ZNF354B, CLDN7, MAGEF1, SLC45A4, PCDH7, RASSF9, TNFAIP2, ZNF687, RPL39, FZD10, CENPVL1, RP11-141O19.1, H2AC21, DACH1, KLF5, CCNE1, INAVA, H4C6, MDK,
RNF152, FAM43A, CREB3L4, PTH2R, BCL11A, ARNT2, RAB11FIP4, NMU, AFAP1L2, NAB1, GOLPH3, ATXN7L3B, CTSF, FAM181A, PNKD, CHODL, VGLL4, SYK, FAM166AP4, BTG3, FANCF, PGRMC1, SLC34A2, DYRK2, MYLIP,
PURB, NEO1, COA5, VTCN1, SUSD2, LSR, ZNF217, SORL1, ARHGEF3, VMA22, EMC10, RASSF10, AXIN2, DENND11, PNMA8A, NPAS3, ADAMTS15, TEAD2, CD47, TP53INP1, MAPK8IP1, UBN2, CELSR2, MARCKSL1, MSL2,
LYPD6B, GRB7, NUDT14, GLRX5, SRSF8, RFX3, GPRC5B, GID8, RNF150, ITGB8, RP11-62H7.3, GRHL2, SPTBN2, ADNP, AL513122.2, PUM1, EEF2K, RPS26P49, STXBP6, CCNG2, APCDD1, TMC4, TUBB8P10, ZNF704, GSN,
ATOSA, CXCR4, CDH3, XIAP, RGCC, RCC2, BHLHE41, TRBV5-4, NLRP7, H2BC6, WNT10A, ALG10B, ARHGEF37, SLC44A2, ZNF770, TSC22D1, PTPRU, CCDC146, NUDT16L2P, LGR5, SRGAP3, ZBTB44, WDR91, PARP9, IL4I1,
BICD1, TRRAP, TOMM70, TRIM2, NLRP2, SLC35H1, UNC5B, LDB1, ZIC1, MOB3B, SLC25A29, PATJ, FBXO21, NOXA1, FGFR2, PPP1R13B, PHB2, LRRTM1, EHF, RPS11, FNBP1L, H2AC20, ST6GALNAC2, TMOD1, JTB,
VASN, CDH1, ING4, INTS3, RBBP4, PAIP2B, PARP14, THSD4, CEP68, SLC12A7, TBL1XR1, ZNF148, H4C5, ADGRA3, H4C8, ZNF33A, ESPN, SYNDIG1, SYT11, RP11-744O11.2, PPP4R2, CLIC5, RHPN2, AGRN, RASSF7,
MYH14, SAMD10, ZBTB33, MGAT3, DTX3L, TPRG1L, ZNF543, KCNN3, RPS8, SEMA5B, ERBB3, CCDC3, PLTP, PML, MEIS1, RP11-554D14.4, PYURF, NXNL2, BCL9, FZD5, RP11-302F12.1, PRSS8, AFTPH, ZNF394, PYGO2
